Organism: Homo sapiens
Source: miEAA, NPInter mature

microRNAs (1):
hsa-miR-218-1-3p

microRNA set: DPP9
